Gene set: MP:0001406 abnormal gait
Species: Mus musculus
Database: Enrichr library MGI Mammalian Phenotype 2017
Set type: genes associated with a phenotype

Genes (302):
Pura, Epha4, Ube3c, Nrcam, Rab18, Canx, Sod1, Pla2g6, Prx, Plp1, Hcn2, Mbp, Nox3, Hmox2, Mindy1, Park7, Gnptab, Twist1, Meox2, Uchl1, Npas3, Prg4, Arsb, Cacnb4, Reln,
Cntnap1, Slc12a5, Scyl1, Selenop, Kcna1, Cftr, Bbs5, Hspg2, Atcay, Scn8a, Herc1, Errfi1, Cntn1, Frrs1l, Mecp2, Gusb, Gabbr1, Lepr, Sema3f, Hcrt, Lama2, Cyb561, Shank3, Htt, Dapk1,
Nacc2, Ighmbp2, Gtf2ird1, Fgfr3, Npepps, Ndrg4, Rora, Wnt7a, Glb1, Ube4b, Drd2, Clcn3, Chn1, Pcdh15, Zfyve26, Gars1, Usp22, Atp7a, Cerk, Cln3, Bmal1, Eif4e3, Cacna1a, Bckdk, Lpin1,
Col1a1, Hexb, Gas1, Dscam, Clstn3, Kcna2, Nek7, Gosr2, Kcnma1, Efl1, Tpp1, Ca8, Samd4, Ppp2r5c, Hells, Ache, Cdh23, Lrrk1, Prmt8, Gaa, Spart, Cpe, Bicd2, Bahcc1, Jam3,
Slc6a5, Pi4k2a, Ids, Setdb2, Afg3l2, Rgn, Grm1, Dst, Sacs, Col1a2, Whrn, Nptn, Elmod1, Mag, Cend1, Pink1, Tmc1, Ptchd1, Gabrg2, Ireb2, Zfp287, Atrn, Plcb4, Cacna2d2, Tor1a,
Idua, Flnb, Slurp1, Pparg, Mtmr2, Opa3, Sptbn4, Kcnb1, Fig4, Efnb3, Atp13a2, Hfe, Unc5c, Egr2, Pthlh, Mysm1, Dock3, Emc10, Sgcg, Fgf14, Aifm1, Tk2, Pmp22, Ube3a, Cbln1,
Foxb1, Ppt1, Map1b, Oca2, Wnt1, Fbxo41, Vegfa, Ntsr2, Napa, Slc26a4, Cstb, Lyst, Dnah5, Kcnj6, Large1, Gpr22, Lmna, Zic1, Bace1, Myo7a, Fxr1, Slc12a6, Spast, Reep1, Cacng2,
Sod2, Vipr1, Gbx1, Kcnq1, Hprt1, Hip1, Epb41l3, Sptbn2, Hoxc8, Clp1, En1, Glra1, Fzd4, Rnd3, Gdap1, Slc17a5, Mir96, Mir34a, Ostm1, Dixdc1, Zmpste24, Ptprr, Ebf2, Ryk, Kcnn2,
Glrb, Dmd, Phyh, Dmrt3, Twsg1, Klhl1, Ugt8a, Arl6ip1, Ngfr, Zic5, Atl1, Rorb, Zfp106, Casp3, Slc6a2, Hoxd10, Dcc, Cit, Cplx2, Dnm3os, Prdm4, Gpr33, Sirt4, Pou4f3, Barx2,
Msra, Pou3f4, Ank, Dnm1, Mmp14, Atxn7, Atp8a2, Espn, Trak1, Enpp1, Dok7, Sirt3, Mboat7, Atxn1, Atn1, Galc, Ube2b, Myh4, Smn1, Slc9a1, Cast, Cp, Ass1, Egr3, Cacna1b,
Dab1, Smoc1, Foxa2, Tbx10, Arsa, Hipk2, Zfp423, Atp1a3, Ip6k3, Cav1, Gsk3a, Aspa, Uhrf1, Btd, Clcn1, Psap, Tent5a, Kif14, Skor2, Phex, Arvcf, Myo5a, Neb, Atoh1, Hexa,
Mtm1, Mcoln1, Lipi, Hoxb8, Babam2, Sez6l, Hsd17b4, Mpz, Cnp, Ank3, Atp2b2, Pex2, Cldn19, Agl, Scn1a, GULOP, Acan, Ndufs4, Neu1, Gan, Grid2, Qki, Vps13a, Musk, Map2k2,
Trpc3, Npc1
